Organism: Homo sapiens
Source: GTRD 20.06 (part 2 of 4)
Method: at least one ChIP-seq meta-cluster of the factor in the promoter, -1000 to +100 bp from the transcription start site

Bound genes, continued:
EMP3, EMSY, EMSY-DT, EMX1, EN1, ENAH, ENAM, ENDOG, ENGASE, ENKD1, ENO1, ENO1-AS1, ENO2, ENO3, ENOPH1, ENOSF1, ENPP3, ENSA, ENSG00000004866, ENSG00000063587, ENSG00000064489, ENSG00000100101, ENSG00000105694, ENSG00000111671, ENSG00000111780,
ENSG00000111850, ENSG00000116957, ENSG00000120709, ENSG00000124224, ENSG00000124593, ENSG00000125514, ENSG00000130703, ENSG00000133961, ENSG00000137843, ENSG00000139323, ENSG00000141858, ENSG00000141979, ENSG00000142539, ENSG00000144455, ENSG00000144785, ENSG00000149557, ENSG00000156273, ENSG00000158169, ENSG00000159216, ENSG00000163156, ENSG00000163602, ENSG00000164053, ENSG00000165121, ENSG00000166272, ENSG00000167774,
ENSG00000169084, ENSG00000169662, ENSG00000170919, ENSG00000171570, ENSG00000171714, ENSG00000174840, ENSG00000176124, ENSG00000176654, ENSG00000176700, ENSG00000176912, ENSG00000176933, ENSG00000177337, ENSG00000177418, ENSG00000178882, ENSG00000179082, ENSG00000181135, ENSG00000181222, ENSG00000182912, ENSG00000184068, ENSG00000184220, ENSG00000185168, ENSG00000186152, ENSG00000186184, ENSG00000186301, ENSG00000186854,
ENSG00000187172, ENSG00000188002, ENSG00000188086, ENSG00000188185, ENSG00000188223, ENSG00000188280, ENSG00000188365, ENSG00000196096, ENSG00000196295, ENSG00000196741, ENSG00000197536, ENSG00000197943, ENSG00000198106, ENSG00000198948, ENSG00000202360, ENSG00000203321, ENSG00000203441, ENSG00000203497, ENSG00000203709, ENSG00000204055, ENSG00000204060, ENSG00000204188, ENSG00000204709, ENSG00000205534, ENSG00000205794,
ENSG00000206417, ENSG00000206549, ENSG00000206828, ENSG00000213204, ENSG00000213888, ENSG00000213904, ENSG00000214121, ENSG00000214145, ENSG00000214347, ENSG00000214439, ENSG00000214533, ENSG00000215023, ENSG00000215067, ENSG00000215154, ENSG00000215156, ENSG00000215158, ENSG00000215447, ENSG00000215464, ENSG00000215838, ENSG00000215878, ENSG00000216621, ENSG00000217776, ENSG00000217801, ENSG00000217825, ENSG00000218772,
ENSG00000220412, ENSG00000223419, ENSG00000223473, ENSG00000223475, ENSG00000223478, ENSG00000223508, ENSG00000223624, ENSG00000223635, ENSG00000223725, ENSG00000223734, ENSG00000223745, ENSG00000223768, ENSG00000223797, ENSG00000223804, ENSG00000223908, ENSG00000224063, ENSG00000224093, ENSG00000224157, ENSG00000224311, ENSG00000224418, ENSG00000224467, ENSG00000224505, ENSG00000224579, ENSG00000224647, ENSG00000224916,
ENSG00000224988, ENSG00000225098, ENSG00000225138, ENSG00000225173, ENSG00000225205, ENSG00000225264, ENSG00000225407, ENSG00000225446, ENSG00000225506, ENSG00000225511, ENSG00000225513, ENSG00000225670, ENSG00000225727, ENSG00000225779, ENSG00000225806, ENSG00000225880, ENSG00000225969, ENSG00000226074, ENSG00000226160, ENSG00000226200, ENSG00000226212, ENSG00000226355, ENSG00000226419, ENSG00000226853, ENSG00000226864,
ENSG00000226912, ENSG00000226945, ENSG00000226964, ENSG00000227036, ENSG00000227198, ENSG00000227245, ENSG00000227271, ENSG00000227398, ENSG00000227438, ENSG00000227486, ENSG00000227634, ENSG00000227706, ENSG00000227755, ENSG00000227910, ENSG00000228007, ENSG00000228015, ENSG00000228043, ENSG00000228044, ENSG00000228144, ENSG00000228175, ENSG00000228288, ENSG00000228323, ENSG00000228327, ENSG00000228393, ENSG00000228404,
ENSG00000228432, ENSG00000228481, ENSG00000228616, ENSG00000228624, ENSG00000228703, ENSG00000228709, ENSG00000228737, ENSG00000228750, ENSG00000228782, ENSG00000228791, ENSG00000228918, ENSG00000229097, ENSG00000229386, ENSG00000229388, ENSG00000229539, ENSG00000229582, ENSG00000229666, ENSG00000229921, ENSG00000229927, ENSG00000229931, ENSG00000229944, ENSG00000229947, ENSG00000229970, ENSG00000230021, ENSG00000230084,
ENSG00000230138, ENSG00000230183, ENSG00000230477, ENSG00000230530, ENSG00000230612, ENSG00000230647, ENSG00000230658, ENSG00000230695, ENSG00000230731, ENSG00000230910, ENSG00000231154, ENSG00000231160, ENSG00000231170, ENSG00000231188, ENSG00000231294, ENSG00000231547, ENSG00000231715, ENSG00000231770, ENSG00000231793, ENSG00000231822, ENSG00000231881, ENSG00000231916, ENSG00000231920, ENSG00000232022, ENSG00000232104,
ENSG00000232298, ENSG00000232332, ENSG00000232412, ENSG00000232504, ENSG00000232546, ENSG00000232725, ENSG00000232756, ENSG00000232909, ENSG00000233058, ENSG00000233203, ENSG00000233236, ENSG00000233246, ENSG00000233264, ENSG00000233313, ENSG00000233352, ENSG00000233396, ENSG00000233438, ENSG00000233509, ENSG00000233529, ENSG00000233547, ENSG00000233672, ENSG00000233703, ENSG00000233797, ENSG00000233806, ENSG00000233825,
ENSG00000233871, ENSG00000233937, ENSG00000233975, ENSG00000234142, ENSG00000234233, ENSG00000234261, ENSG00000234350, ENSG00000234518, ENSG00000235035, ENSG00000235042, ENSG00000235189, ENSG00000235354, ENSG00000235494, ENSG00000235944, ENSG00000235945, ENSG00000236008, ENSG00000236021, ENSG00000236056, ENSG00000236153, ENSG00000236200, ENSG00000236208, ENSG00000236248, ENSG00000236269, ENSG00000236519, ENSG00000236527,
ENSG00000236790, ENSG00000237004, ENSG00000237276, ENSG00000237298, ENSG00000237352, ENSG00000237436, ENSG00000237525, ENSG00000237601, ENSG00000237753, ENSG00000237945, ENSG00000237978, ENSG00000237980, ENSG00000238058, ENSG00000238123, ENSG00000238132, ENSG00000238166, ENSG00000238279, ENSG00000239332, ENSG00000239569, ENSG00000239899, ENSG00000239944, ENSG00000239969, ENSG00000239985, ENSG00000240063, ENSG00000240875,
ENSG00000241721, ENSG00000242337, ENSG00000242797, ENSG00000243024, ENSG00000243280, ENSG00000244036, ENSG00000244239, ENSG00000244300, ENSG00000244513, ENSG00000244619, ENSG00000245281, ENSG00000245322, ENSG00000245552, ENSG00000245694, ENSG00000245910, ENSG00000245958, ENSG00000246250, ENSG00000246263, ENSG00000246334, ENSG00000246560, ENSG00000246877, ENSG00000247199, ENSG00000247317, ENSG00000247735, ENSG00000248101,
ENSG00000248235, ENSG00000248278, ENSG00000248503, ENSG00000248740, ENSG00000248925, ENSG00000248996, ENSG00000249175, ENSG00000249209, ENSG00000249240, ENSG00000249249, ENSG00000249262, ENSG00000249307, ENSG00000249333, ENSG00000249406, ENSG00000249494, ENSG00000249572, ENSG00000249590, ENSG00000249679, ENSG00000249740, ENSG00000250061, ENSG00000250129, ENSG00000250508, ENSG00000250519, ENSG00000250644, ENSG00000250654,
ENSG00000250666, ENSG00000251003, ENSG00000251026, ENSG00000251151, ENSG00000251161, ENSG00000251396, ENSG00000251445, ENSG00000251513, ENSG00000253120, ENSG00000253320, ENSG00000253390, ENSG00000253483, ENSG00000253549, ENSG00000253552, ENSG00000253669, ENSG00000253695, ENSG00000253720, ENSG00000253819, ENSG00000253917, ENSG00000253961, ENSG00000254119, ENSG00000254275, ENSG00000254333, ENSG00000254363, ENSG00000254427,
ENSG00000254483, ENSG00000254678, ENSG00000254699, ENSG00000254732, ENSG00000254762, ENSG00000254854, ENSG00000254860, ENSG00000254893, ENSG00000254929, ENSG00000254973, ENSG00000254979, ENSG00000255050, ENSG00000255073, ENSG00000255093, ENSG00000255121, ENSG00000255136, ENSG00000255144, ENSG00000255254, ENSG00000255267, ENSG00000255292, ENSG00000255439, ENSG00000255507, ENSG00000255508, ENSG00000255517, ENSG00000255568,
ENSG00000255606, ENSG00000255663, ENSG00000255666, ENSG00000255835, ENSG00000255872, ENSG00000255921, ENSG00000255966, ENSG00000255968, ENSG00000256030, ENSG00000256128, ENSG00000256164, ENSG00000256206, ENSG00000256377, ENSG00000256407, ENSG00000256514, ENSG00000256566, ENSG00000256591, ENSG00000256632, ENSG00000256742, ENSG00000256825, ENSG00000256948, ENSG00000256950, ENSG00000257065, ENSG00000257135, ENSG00000257221,
ENSG00000257252, ENSG00000257303, ENSG00000257379, ENSG00000257433, ENSG00000257488, ENSG00000257512, ENSG00000257545, ENSG00000257718, ENSG00000257830, ENSG00000257839, ENSG00000257921, ENSG00000257953, ENSG00000258017, ENSG00000258082, ENSG00000258086, ENSG00000258101, ENSG00000258311, ENSG00000258380, ENSG00000258404, ENSG00000258457, ENSG00000258539, ENSG00000258633, ENSG00000258655, ENSG00000258677, ENSG00000258728,
ENSG00000258777, ENSG00000258881, ENSG00000258982, ENSG00000259003, ENSG00000259054, ENSG00000259066, ENSG00000259088, ENSG00000259115, ENSG00000259132, ENSG00000259164, ENSG00000259171, ENSG00000259235, ENSG00000259241, ENSG00000259280, ENSG00000259347, ENSG00000259349, ENSG00000259425, ENSG00000259467, ENSG00000259498, ENSG00000259522, ENSG00000259577, ENSG00000259595, ENSG00000259609, ENSG00000259685, ENSG00000259692,
ENSG00000259786, ENSG00000259899, ENSG00000259943, ENSG00000260101, ENSG00000260156, ENSG00000260213, ENSG00000260219, ENSG00000260281, ENSG00000260285, ENSG00000260342, ENSG00000260352, ENSG00000260475, ENSG00000260493, ENSG00000260498, ENSG00000260519, ENSG00000260526, ENSG00000260729, ENSG00000260735, ENSG00000260742, ENSG00000260774, ENSG00000260778, ENSG00000261067, ENSG00000261202, ENSG00000261220, ENSG00000261235,
ENSG00000261242, ENSG00000261304, ENSG00000261420, ENSG00000261423, ENSG00000261427, ENSG00000261439, ENSG00000261485, ENSG00000261514, ENSG00000261549, ENSG00000261574, ENSG00000261575, ENSG00000261717, ENSG00000261884, ENSG00000262099, ENSG00000262651, ENSG00000262691, ENSG00000262730, ENSG00000262879, ENSG00000263020, ENSG00000263063, ENSG00000263212, ENSG00000263551, ENSG00000263620, ENSG00000263809, ENSG00000263884,
ENSG00000263934, ENSG00000263963, ENSG00000264058, ENSG00000264300, ENSG00000264538, ENSG00000264920, ENSG00000265008, ENSG00000265028, ENSG00000265179, ENSG00000265257, ENSG00000265342, ENSG00000265451, ENSG00000265888, ENSG00000266120, ENSG00000266202, ENSG00000266441, ENSG00000266648, ENSG00000266824, ENSG00000266904, ENSG00000266929, ENSG00000266959, ENSG00000267001, ENSG00000267036, ENSG00000267047, ENSG00000267082,
ENSG00000267110, ENSG00000267120, ENSG00000267125, ENSG00000267140, ENSG00000267146, ENSG00000267261, ENSG00000267265, ENSG00000267278, ENSG00000267280, ENSG00000267299, ENSG00000267314, ENSG00000267321, ENSG00000267334, ENSG00000267335, ENSG00000267385, ENSG00000267395, ENSG00000267506, ENSG00000267518, ENSG00000267532, ENSG00000267598, ENSG00000267658, ENSG00000267676, ENSG00000267737, ENSG00000267740, ENSG00000267750,
ENSG00000267751, ENSG00000267858, ENSG00000267905, ENSG00000267952, ENSG00000267990, ENSG00000268061, ENSG00000268107, ENSG00000268133, ENSG00000268173, ENSG00000268267, ENSG00000268364, ENSG00000268400, ENSG00000268580, ENSG00000268784, ENSG00000268790, ENSG00000268889, ENSG00000269019, ENSG00000269038, ENSG00000269139, ENSG00000269303, ENSG00000269307, ENSG00000269388, ENSG00000269403, ENSG00000269476, ENSG00000269580,
ENSG00000269590, ENSG00000269637, ENSG00000269749, ENSG00000269859, ENSG00000269961, ENSG00000270024, ENSG00000270136, ENSG00000270177, ENSG00000270299, ENSG00000270419, ENSG00000270533, ENSG00000270591, ENSG00000270604, ENSG00000270607, ENSG00000270673, ENSG00000270705, ENSG00000270761, ENSG00000270811, ENSG00000270876, ENSG00000270982, ENSG00000271002, ENSG00000271040, ENSG00000271099, ENSG00000271109, ENSG00000271361,
ENSG00000271380, ENSG00000271443, ENSG00000271779, ENSG00000271853, ENSG00000271855, ENSG00000271888, ENSG00000271949, ENSG00000271991, ENSG00000272081, ENSG00000272086, ENSG00000272146, ENSG00000272162, ENSG00000272170, ENSG00000272172, ENSG00000272192, ENSG00000272205, ENSG00000272259, ENSG00000272269, ENSG00000272273, ENSG00000272438, ENSG00000272459, ENSG00000272523, ENSG00000272524, ENSG00000272562, ENSG00000272617,
ENSG00000272645, ENSG00000272657, ENSG00000272662, ENSG00000272663, ENSG00000272677, ENSG00000272692, ENSG00000272721, ENSG00000272772, ENSG00000272822, ENSG00000272888, ENSG00000272896, ENSG00000272916, ENSG00000272931, ENSG00000272967, ENSG00000272969, ENSG00000272980, ENSG00000273004, ENSG00000273015, ENSG00000273049, ENSG00000273062, ENSG00000273106, ENSG00000273129, ENSG00000273154, ENSG00000273155, ENSG00000273189,
ENSG00000273217, ENSG00000273257, ENSG00000273269, ENSG00000273270, ENSG00000273331, ENSG00000273345, ENSG00000273432, ENSG00000273537, ENSG00000273571, ENSG00000273596, ENSG00000273654, ENSG00000273674, ENSG00000273677, ENSG00000273724, ENSG00000273734, ENSG00000273750, ENSG00000274086, ENSG00000274265, ENSG00000274269, ENSG00000274430, ENSG00000274730, ENSG00000274760, ENSG00000274874, ENSG00000274922, ENSG00000274934,
ENSG00000275121, ENSG00000275198, ENSG00000275372, ENSG00000275406, ENSG00000275559, ENSG00000275613, ENSG00000275772, ENSG00000276087, ENSG00000276089, ENSG00000276784, ENSG00000276805, ENSG00000276991, ENSG00000277142, ENSG00000277444, ENSG00000277460, ENSG00000277542, ENSG00000277602, ENSG00000277782, ENSG00000277830, ENSG00000277922, ENSG00000277957, ENSG00000277971, ENSG00000278013, ENSG00000278045, ENSG00000278050,
ENSG00000278077, ENSG00000278144, ENSG00000278200, ENSG00000278773, ENSG00000278822, ENSG00000278865, ENSG00000278918, ENSG00000278922, ENSG00000278952, ENSG00000279035, ENSG00000279069, ENSG00000279086, ENSG00000279114, ENSG00000279119, ENSG00000279126, ENSG00000279161, ENSG00000279164, ENSG00000279227, ENSG00000279243, ENSG00000279257, ENSG00000279281, ENSG00000279283, ENSG00000279306, ENSG00000279362, ENSG00000279368,
ENSG00000279407, ENSG00000279430, ENSG00000279491, ENSG00000279565, ENSG00000279572, ENSG00000279581, ENSG00000279584, ENSG00000279590, ENSG00000279601, ENSG00000279613, ENSG00000279673, ENSG00000279691, ENSG00000279713, ENSG00000279742, ENSG00000279744, ENSG00000279794, ENSG00000279884, ENSG00000279886, ENSG00000279977, ENSG00000280003, ENSG00000280035, ENSG00000280161, ENSG00000280247, ENSG00000280303, ENSG00000280331,
ENSG00000280417, ENSG00000280426, ENSG00000280440, ENSG00000280734, ENSG00000280987, ENSG00000281010, ENSG00000281126, ENSG00000281311, ENSG00000281348, ENSG00000281938, ENSG00000282024, ENSG00000282206, ENSG00000282278, ENSG00000282381, ENSG00000282682, ENSG00000282827, ENSG00000282836, ENSG00000282840, ENSG00000282870, ENSG00000282988, ENSG00000283023, ENSG00000283064, ENSG00000283108, ENSG00000283117, ENSG00000283142,
ENSG00000283332, ENSG00000283411, ENSG00000283515, ENSG00000283563, ENSG00000283577, ENSG00000283619, ENTPD3, ENTPD3-AS1, ENTPD4, ENTPD6, ENTR1, ENTREP3, ENY2, EOGT, EOLA1, EOLA1-DT, EOLA2, EOLA2-DT, EP300, EP300-AS1, EP400P1, EPAS1, EPB41, EPB41L1, EPB41L2,
EPB41L4A, EPB41L4B, EPB42, EPC1, EPC1-AS1, EPC2, EPCAM, EPCIP-AS1, EPHA2, EPHB4, EPHX2, EPM2A-DT, EPN1, EPOR, EPS15, EPS15L1, EPS8, EPS8L2, ERAL1, ERAP1, ERBB2, ERBB3, ERBIN, ERC1, ERCC1,
ERCC3, ERCC6L, ERCC6L2, ERCC6L2-AS1, ERF, ERFE, ERG28, ERGIC1, ERH, ERI1, ERI2, ERICH1, ERLIN2, ERMAP, ERMARD, ERN1, ERO1A, ERO1B, ERP29, ERP44, ERV3-1, ERVE-5, ERVH48-1, ERVK3-1, ESAM,
ESCO1, ESCO2, ESD, ESPL1, ESPN, ESR2, ESRP1, ESS2, ESYT1, ESYT2, ETF1, ETFB, ETFBKMT, ETFRF1, ETNK1-DT, ETS1, ETS2, ETV1, ETV2, ETV3, ETV4, ETV5, ETV6, EVA1B, EVI5,
EVL, EWSR1, EXD1, EXOC3L2, EXOC3L4, EXOC5, EXOC6, EXOC7, EXOG, EXOSC10, EXOSC3, EXOSC6, EXOSC7, EXPH5, EXT1, EXTL3-AS1, EYA3, EZH2, EZR, EZR-AS1, F2, F2RL2, F2RL3, FAABTP, FAAP20,
FABP5P3, FADD, FADS1, FAF1, FAF2, FAH, FAHD1, FAIM2, FAM110A, FAM117A, FAM131B-AS2, FAM133B, FAM133GP, FAM135A, FAM13A, FAM13B, FAM168A, FAM168B, FAM171A2, FAM174B, FAM178B, FAM187A, FAM193A, FAM193B, FAM199X,
FAM216A, FAM217B, FAM220A, FAM221B, FAM222A, FAM222B, FAM227B, FAM228B, FAM234A, FAM241A, FAM241B, FAM3C, FAM43B, FAM53A, FAM53B, FAM76B, FAM78A, FAM78B, FAM86B1, FAM86B3P, FAM86C2P, FAM86DP, FAM86EP, FAM86FP, FAM86KP,
FAM87B, FAM89A, FAM8A1, FANCA, FANCE, FARP2, FARSA, FARSB, FASN, FASTK, FASTKD1, FASTKD4, FASTKD5, FAT1, FAU, FAUP4, FAXDC2, FBF1, FBN3, FBRS, FBRSL1, FBXL12, FBXL13, FBXL14, FBXL16,
FBXL19, FBXL19-AS1, FBXL20, FBXL3, FBXL5, FBXL8, FBXL9P, FBXO11, FBXO15, FBXO17, FBXO2, FBXO24, FBXO28, FBXO3, FBXO30, FBXO31, FBXO34, FBXO34-AS1, FBXO36, FBXO38, FBXO41, FBXO42, FBXO44, FBXO45, FBXO46,
FBXO48, FBXO5, FBXO6, FBXO7, FBXO8, FBXO9, FBXW11, FBXW5, FBXW7, FCGR2A, FCGRT, FCHO1, FCHO2, FCHSD1, FCHSD2, FCRLB, FCSK, FDFT1, FDPS, FDXR, FECH, FEM1A, FER, FER1L4, FERMT2,
FERMT3, FEV, FGD1, FGD5-AS1, FGD6, FGF13, FGF2, FGF21, FGF5, FGF7, FGF8, FGFR1OP2, FGFR4, FGFRL1, FGGY, FHAD1, FHIP1A, FHIP1A-DT, FHIP1B, FHIP2A, FHL2, FHL3, FHOD3, FIBP, FIGNL2-DT,
FIP1L1, FIRRE, FIS1, FIZ1, FJX1, FKBP10, FKBP14, FKBP15, FKBP2, FKBP4, FKBP8, FKBP9, FKBPL, FKRP, FLII, FLJ13224, FLJ30679, FLJ33534, FLNA, FLNB, FLNC, FLNC-AS1, FLOT1, FLT3LG, FLVCR1,
FLVCR1-DT, FLYWCH1, FMN1, FMNL2, FMNL3, FMR1, FMR1-AS1, FN1, FN3K, FN3KRP, FNBP1, FNBP1L, FNDC3A, FNDC3B, FNDC5, FNIP1, FNTA, FO704657.1, FOLR1, FOS, FOSB, FOXA1, FOXA2, FOXA3, FOXD3,
FOXD3-AS1, FOXH1, FOXJ2, FOXJ3, FOXK1, FOXK2, FOXL2, FOXL2NB, FOXN2, FOXN3, FOXN3-AS1, FOXO1B, FOXO3, FOXO4, FOXP1, FOXP4, FOXP4-AS1, FPGS, FPGT, FPGT-TNNI3K, FPR1, FPR2, FRAT1, FRAT2, FRG1BP,
FRG1CP, FRMD4A, FRMD6, FRMD6-AS1, FRMPD4, FRS2, FRS3, FSCN1, FSD1, FSD1L, FSIP1, FST, FSTL3, FTCD, FTH1, FTL, FTO, FTSJ1, FTSJ3, FTX, FUBP1, FUCA2, FUNDC2, FUOM, FUS,
FUT1, FUT3, FUZ, FXR1, FXYD7, FYCO1, FYN, FYRD1, FYTTD1, FZD2, FZD3, FZD4, FZD4-DT, FZD7, FZD9, FZR1, G0S2, G2E3-AS1, G3BP1, G3BP2, G6PD, GAB1, GAB2, GAB3, GABARAPL1,
GABARAPL2, GABBR1, GABPA, GABRD, GABRE, GABRQ, GAD1, GADD45A, GADD45B, GADD45G, GADD45GIP1, GALC, GALE, GALK2, GALM, GALNS, GALNT10, GALNT12, GALNT2, GALNT7, GALNT7-DT, GALT, GAMT, GAN, GANC,
GAPDH, GAPDHP16, GAPLINC, GAPVD1, GAR1, GAR1-DT, GAREM2, GARIN5A, GARNL3, GARRE1, GARS1, GART, GAS2L1, GAS5, GATA1, GATA2, GATA6, GATA6-AS1, GATAD1, GATAD2B, GATB, GATC, GATD1, GBA1, GBA1LP,
GBA2, GBE1, GCAT, GCC2, GCC2-AS1, GCHFR, GCK, GCLC, GCN1, GCNT2P1, GCSAML, GDAP1, GDF11, GDF15, GDI2, GDPD1, GDPD3, GDPD5, GDPGP1, GEMIN5, GEMIN6, GEMIN7, GEMIN8, GEN1, GET1,
GET3, GET4, GFER, GFI1, GFI1B, GFM1, GFOD1, GFOD2, GFUS, GGA1, GGCT, GGN, GGNBP2, GGPS1, GGT1, GGT7, GH2, GHET1, GHITM, GID4, GID8, GIN1, GINS3, GIPC1, GIPC2,
GIPC3, GIPR, GIRGL, GIT1, GIT2, GJC1, GJC2, GK, GK5, GLA, GLB1, GLB1L, GLB1L2, GLCCI1, GLI1, GLI4, GLIPR1L1, GLIS2, GLOD4, GLOD5, GLRA1, GLRX, GLRX2, GLS, GLT8D2,
GLTC1, GLTP, GLUD1, GLUD1P2, GLUD2, GLUL, GLYCTK, GLYR1, GMEB1, GMFG, GMNN, GMPPB, GMPR, GMPR2, GNA12, GNA15-DT, GNAI2, GNAI3, GNAO1, GNAO1-DT, GNAQ, GNAS, GNAT1, GNB1, GNB1-DT,
GNB1L, GNB2, GNB4, GNG2, GNG3, GNG4, GNG5, GNG7, GNGT1, GNL1, GNL3L, GNPDA1, GNPTG, GNRHR2, GOLGA1, GOLGA8A, GOLIM4, GOLM2, GOLPH3, GOLPH3L, GOLT1A, GON7, GOPC, GORAB, GORAB-AS1,
GORASP2, GP1BB, GP6, GPAA1, GPAM, GPANK1, GPAT2P2, GPAT3, GPAT4, GPATCH1, GPATCH3, GPATCH4, GPBP1, GPBP1L1, GPC1, GPC5, GPCPD1, GPD1L, GPHN, GPHRA, GPKOW, GPN1, GPN3, GPNMB, GPR108,
GPR137, GPR146, GPR153, GPR155, GPR158, GPR162, GPR176, GPR176-DT, GPR180, GPR19, GPR199P, GPR20, GPR3, GPR35, GPR6, GPR78, GPR85, GPRASP1, GPRC5C, GPRC5D-AS1, GPRIN2, GPSM1, GPSM2, GPSM3, GPT2,
GPX4, GRAMD1A, GRAMD4, GRAP2, GRB10, GRB2, GRB7, GRHL1, GRHL3, GRHPR, GRIK1-AS3, GRIK4, GRIK5, GRINA, GRIP1, GRIPAP1, GRK3, GRK3-AS1, GRK4, GRK6, GRM2, GRM7, GRN, GRSF1, GSAP,
GSDMA, GSDMC, GSDMD, GSE1, GSEC, GSK3A, GSK3B, GSK3B-DT, GSKIP, GSN, GSPT1, GSPT2, GSR, GSTA4, GSTK1, GSTM2, GSTO1, GSTP1, GSTZ1, GTF2A1, GTF2A1-AS1, GTF2B, GTF2E1, GTF2E2, GTF2F1,
GTF2H1, GTF2H4, GTF2I, GTF2IP1, GTF2IP12, GTF2IP4, GTF3C2, GTF3C2-AS2, GTF3C4, GTF3C5, GTPBP2, GTPBP3, GTPBP4, GTSF1, GUF1, GUK1, GULP1, GUSB, GUSBP1, GUSBP11, GUSBP2, GVQW3, GXYLT1, GXYLT2, GYG1,
GYPB, GYPE, GYS1, GZF1, GZMM, H1-0, H1-10, H1-2, H1-3, H1-4, H1-9P, H2AC11, H2AC12, H2AC13, H2AC16, H2AC21, H2AC4, H2AC6, H2AC7, H2AC8, H2AX, H2AZ2, H2AZ2-DT, H2BC11, H2BC12,
H2BC13, H2BC16P, H2BC26, H2BC4, H2BC5, H2BC7, H2BC8, H3-3A, H3-3B, H3C13, H3P1, H4C1, H4C11, H4C2, H4C4, H6PD, HACD3, HACE1, HACL1, HADH, HADHA, HADHB, HAGH, HAGHL, HAND2,
HAND2-AS1, HAPLN4, HAPSTR1, HARBI1, HARS1, HARS2, HAS3, HAT1, HAUS3, HAUS6, HAUS7, HAVCR2, HBD, HBG1, HBM, HBP1, HBS1L, HCCS-DT, HCFC1, HCFC1R1, HCFC2, HCG11, HCG18, HCG20, HCG27,
HCN2, HCN3, HCP5, HCRTR1, HDAC10, HDAC2, HDAC3, HDAC4, HDAC4-AS1, HDAC5, HDAC7, HDDC2, HDGF, HDGFL2, HDHD3, HDHD5, HDHD5-AS1, HDIP1, HDLBP, HEATR1, HEBP2, HECA, HECTD1, HECTD2, HECTD3,
HECTD4, HECW2-AS1, HELZ, HELZ2, HEMGN, HEPH, HERC1, HERC3, HERC4, HERPUD1, HES2, HES4, HES7, HEXA, HEXA-AS1, HEXD, HEXIM1, HEXIM2, HEY1, HEY2, HEY2-AS1, HFM1, HGD, HGH1, HGSNAT,
HHATL, HHATL-AS1, HHEX, HHIPL2, HIBADH, HIC2, HID1, HIF1A, HIF1AN, HIKESHI, HILPDA, HILPDA-AS1, HINFP, HINT3, HIP1, HIPK1, HIPK1-AS1, HIPK2, HIPK3, HIRA, HIST1H3B, HIVEP1, HIVEP2, HJV, HK1,
HK2, HK2-DT, HLA-DMA, HLA-DPA1, HLA-E, HLCS, HLCS-AS1, HLF, HLTF, HLTF-AS1, HM13, HMBOX1, HMBS, HMCES, HMCN2, HMG20A, HMG20B, HMGA1, HMGB1, HMGB2, HMGB3P22, HMGCL, HMGN1, HMGN2, HMGN4,
HMGN5, HMGXB3, HMOX2, HMX3, HNMT, HNRNPA0, HNRNPA1, HNRNPA2B1, HNRNPA3, HNRNPAB, HNRNPC, HNRNPD, HNRNPDL, HNRNPF, HNRNPH1, HNRNPH3, HNRNPK, HNRNPL, HNRNPLL, HNRNPR, HNRNPU, HNRNPUL1, HNRNPUL2, HNRNPUL2-BSCL2, HOATZ,
HOMER1, HOMER2, HOMER3, HOOK2, HOTAIR, HOXA4, HOXA6, HOXB-AS1, HOXB-AS3, HOXB2, HOXB3, HOXB4, HOXB5, HOXB6, HOXB9, HOXC10, HOXC13, HOXC5, HOXC6, HP1BP3, HPCAL1, HPN, HPS1, HPS3, HPS4,
HPS5, HR, HRC, HRH3, HS1BP3, HS2ST1, HS6ST1, HSD11B1-AS1, HSD11B1L, HSD11B2, HSD17B1-AS1, HSD17B10, HSD17B11, HSD17B6, HSD17B8, HSD3B7, HSDL1, HSDL2, HSF1, HSF2, HSF2BP, HSP90AA1, HSP90AB1, HSP90B1, HSPA12B,
HSPA14, HSPA1A, HSPA5, HSPA5-DT, HSPA8, HSPA9, HSPB1, HSPB2, HSPB2-C11orf52, HSPB6, HSPD1, HSPE1, HSPE1-MOB4, HSPG2, HSPH1, HTATIP2, HTATSF1, HTD2, HTR1A, HTR5A, HTR5BP, HTR7P1, HTRA2, HTT, HUS1,
HVCN1, HYAL1, HYAL2, HYKK, HYLS1, IARS2, IBA57-DT, IBTK, ICAM1, ICAM2, ICAM4-AS1, ICAM5, ID1, ID2, ID2-AS1, ID3, IDH1, IDH1-AS1, IDH2, IDI1, IDS, IER2, IER3, IER5, IFFO2,
IFI16, IFI30, IFITM2, IFNAR2, IFRD1, IFRD2, IFT122, IFT140, IFT172, IFT20, IFT22, IFT25, IFT38, IFT46, IFT52, IFT54, IFT56, IFT70A, IFT70B, IFT74, IFT80, IFT81, IFT88, IFTAP, IGF1,
IGF1R, IGF2BP1, IGF2BP2, IGF2BP3, IGF2R, IGFBP4, IGFBP5, IGFL2, IGFL4, IGFLR1, IGLV1-36, IGLV1-44, IGLV1-47, IGLV11-55, IGLV3-21, IGLV3-32, IGLV6-57, IGLVIV-65, IGSF1, IK, IKBIP, IKBKB, IKBKB-DT, IKBKE, IKBKG,
IKZF1, IKZF2, IKZF4, IKZF5, IL10RA, IL11RA, IL15RA, IL17RA, IL17RC, IL17RD, IL18BP, IL18RAP, IL1R1, IL23A, IL32, IL40, IL4I1, IL5, IL6ST, IL9, ILF3, ILF3-DT, ILKAP, ILRUN, ILRUN-AS1,
IMMT, IMP3, IMP4, IMPA1, IMPACT, IMPDH1, IMPDH2, INAFM2, INCA1, ING1, ING2, ING2-DT, ING3, ING5, INHA, INHBA, INHBE, INIP, INO80C, INPP5A, INPP5B, INPP5F, INPP5J, INPPL1, INSRR

Factor: ZNF148 (zinc finger protein 148)
